Disease: trichinosis
Species: Mus musculus
Database: Rat Genome Database disease ontology annotations
Description: A parasitic helminthiasis infectious disease that involves parasitic infection of animals and humans by Trichinella spiralis, Trichinella nativa or Trichinella britovi. Intestinal invasion causes diarrhea, abdominal pain and vomiting. Larval migration into muscle tissues can cause periorbital and facial edema, conjunctivitis, fever, myalgias, splinter hemorrhages, rashes, and blood eosinophilia. Myocarditis, central nervous system involvement, and pneumonitis can also occur.
Identifier: DOID:9784
Synonyms: human trichinelloses; Human Trichinellosis; trichinella spiralis infection; Trichinelliases; Trichinelliasis; Trichinelloses
Parent terms: is a Enoplida Infections
Evidence codes: IEP expression pattern; IMP mutant phenotype; ISO sequence orthology

Genes annotated directly (6):
- Il10 (interleukin 10): IMP PMID:23465441
- Lta (lymphotoxin A): IMP PMID:19564380
- Slc17a8 (solute carrier family 17 (sodium-dependent inorganic phosphate cotransporter), member 8): ISO PMID:22160634
- Slc6a4 (solute carrier family 6 (neurotransmitter transporter, serotonin), member 4): IEP PMID:16336502
- Tnf (tumor necrosis factor): IMP PMID:19564380
- Tslp (thymic stromal lymphopoietin): disease progression, IMP PMID:23024277
